Set: presumptive rhombomere 4
Species: Danio rerio
Database: FishEnrichr library Anatomy GeneRIF Predicted zscore
Set type: genes predicted for the term from their co-expression with genes already linked to it

Genes (53):
alcamb, angptl2b, boc, cdh11, cdh2, cdon, cemip2, crabp2a, dla, dld, dlx3b, dlx5a, epha4a, fgfr2, foxc1a, foxc1b, frem1b, fzd2, gbx2, gli1, gli2a, gli2b, gpc4, hapln1a, her8a,
hmx4, hoxb1a, hoxd4a, ism1, lamb1a, mdka, meis1b, meox1, net1, neurog1, nkx2.7, notch3, nr2e1, nr2f1a, nrarpa, pcdh18b, prrx1b, rax, sec31a, selenon, sfrp5, smo, sox2, sox21a, wls,
wnt3, wnt5b, yap1
